Organism: Mus musculus
Source: miEAA, GO Annotations indirect mature

microRNAs (25):
mmu-miR-717, mmu-miR-201-5p, mmu-miR-17-5p, mmu-miR-149-5p, mmu-miR-3473d, mmu-miR-9-5p, mmu-miR-3097-3p, mmu-miR-500-3p, mmu-miR-1958, mmu-miR-466i-3p, mmu-miR-5113, mmu-miR-3063-3p, mmu-miR-509-5p, mmu-miR-340-5p, mmu-miR-122-5p, mmu-miR-1190, mmu-miR-763, mmu-miR-362-5p, mmu-miR-674-5p, mmu-miR-3082-5p, mmu-miR-1199-5p, mmu-miR-758-3p, mmu-miR-1912-3p, mmu-miR-3076-3p, mmu-miR-501-3p

microRNA set: steroid metabolic process (GO:0008202)
